PBX1 mouse
Mus musculus, Enrichr library TRRUST Transcription Factors 2019

Set type: curated targets of a transcription factor
Resource: https://www.grnpedia.org/trrust/

Genes (13):
- Alx1 (ALX homeobox 1)
- Pax3 (paired box 3)
- Pbx1 (pre B cell leukemia homeobox 1)
- Mc2r (melanocortin 2 receptor)
- Dcc (DCC netrin 1 receptor)
- Hoxb1 (homeobox B1)
- Cyp17a1 (cytochrome P450, family 17, subfamily a, polypeptide 1)
- Pf4 (platelet factor 4)
- Pax6 (paired box 6)
- Cdkn2b (cyclin dependent kinase inhibitor 2B)
- Myog (myogenin)
- Fgf10 (fibroblast growth factor 10)
- Cdh1 (cadherin 1)
